Organism: Aspergillus nidulans FGSC A4
Source: Gene Ontology annotations
Aspect: molecular function
Evidence codes: IBA biological aspect of ancestor

Genes annotated directly (3):
- ANIA_00210 (apyrase): enables, IBA
- ANIA_01082 (guanosine diphosphatase): enables, IBA
- ANIA_07550 (alkaline phosphatase family protein): enables, IBA

Further genes annotated to more specific terms (298):
acnA, AN0122, AN6010, ANIA_00015, ANIA_00126, ANIA_00225, ANIA_00228, ANIA_00232, ANIA_00318, ANIA_00347, ANIA_00349, ANIA_00381, ANIA_00404, ANIA_00561, ANIA_00587, ANIA_00634, ANIA_00673, ANIA_00692, ANIA_00771, ANIA_00847, ANIA_00858, ANIA_00866, ANIA_00889, ANIA_00948, ANIA_00953,
ANIA_01014, ANIA_01084, ANIA_01093, ANIA_01174, ANIA_01207, ANIA_01215, ANIA_01223, ANIA_01240, ANIA_01255, ANIA_01256, ANIA_01309, ANIA_01322, ANIA_01366, ANIA_01408, ANIA_01564, ANIA_01591, ANIA_01628, ANIA_01666, ANIA_01708, ANIA_01851, ANIA_01904, ANIA_01912, ANIA_01956, ANIA_02011, ANIA_02063,
ANIA_02080, ANIA_02107, ANIA_02149, ANIA_02210, ANIA_02213, ANIA_02244, ANIA_02255, ANIA_02263, ANIA_02438, ANIA_02474, ANIA_02491, ANIA_02646, ANIA_02827, ANIA_02918, ANIA_02963, ANIA_02969, ANIA_03061, ANIA_03070, ANIA_03090, ANIA_03098, ANIA_03117, ANIA_03124, ANIA_03131, ANIA_03134, ANIA_03171,
ANIA_03247, ANIA_03329, ANIA_03434, ANIA_03451, ANIA_03608, ANIA_03615, ANIA_03619, ANIA_03691, ANIA_03721, ANIA_03797, ANIA_03842, ANIA_03934, ANIA_03952, ANIA_04038, ANIA_04080, ANIA_04091, ANIA_04187, ANIA_04218, ANIA_04236, ANIA_04265, ANIA_04281, ANIA_04315, ANIA_04365, ANIA_04439, ANIA_04470,
ANIA_04557, ANIA_04616, ANIA_04685, ANIA_04708, ANIA_04723, ANIA_04749, ANIA_04859, ANIA_04915, ANIA_05020, ANIA_05088, ANIA_05106, ANIA_05194, ANIA_05278, ANIA_05327, ANIA_05343, ANIA_05482, ANIA_05536, ANIA_05588, ANIA_05617, ANIA_05676, ANIA_05713, ANIA_05743, ANIA_05797, ANIA_05865, ANIA_05899,
ANIA_05912, ANIA_05992, ANIA_06070, ANIA_06099, ANIA_06112, ANIA_06191, ANIA_06237, ANIA_06263, ANIA_06266, ANIA_06303, ANIA_06310, ANIA_06316, ANIA_06330, ANIA_06334, ANIA_06369, ANIA_06397, ANIA_06436, ANIA_06443, ANIA_06512, ANIA_06517, ANIA_06522, ANIA_06614, ANIA_06627, ANIA_06642, ANIA_06651,
ANIA_06700, ANIA_06718, ANIA_06779, ANIA_06875, ANIA_06897, ANIA_06988, ANIA_07029, ANIA_07047, ANIA_07091, ANIA_07206, ANIA_07246, ANIA_07370, ANIA_07549, ANIA_07602, ANIA_07676, ANIA_07729, ANIA_07839, ANIA_07879, ANIA_07994, ANIA_08023, ANIA_08064, ANIA_08150, ANIA_08153, ANIA_08219, ANIA_08246,
ANIA_08270, ANIA_08344, ANIA_08796, ANIA_08812, ANIA_08813, ANIA_08860, ANIA_08864, ANIA_08874, ANIA_08892, ANIA_08941, ANIA_08957, ANIA_09072, ANIA_09342, ANIA_09344, ANIA_10003, ANIA_10170, ANIA_10191, ANIA_10202, ANIA_10367, ANIA_10497, ANIA_10535, ANIA_10691, ANIA_10917, ANIA_10949, ANIA_10982,
ANIA_11227, arfA, aspA, aspB, aspC, aspD, aspE, atm1, atp9, atrA, atrB, atrC, atrD, atrF, avaA, benA, bipA, cdc42, cdc48, ctf18, ctpA, dbp10, dbp2, dbp3, dbp4,
dbp5, dbp7, dbp8, dbp9, ded1, fadA, fal1, ganB, gem1, get3, guf1, has1, hmt1, hsp60, hsp70, hsp78, hsp88, hsp90, ino80, kipA, kipB, klpA, ku70, ku80, mak5,
mdr2, mef1, mef2, mph1, mrh4, nbp35, nudA, pex1, pex6, pif1, pim1, pmcA, pmcB, pmcC, pmr1, prp28, prp5, pxa1, racA, rad5, rasA, rasB, rhbA, rho2, rho3,
rhoA, rhoC, rok1, rpt1, rpt3, rpt4, rrp3, rvb1, rvb2, sar1, sey1, spb4, srgA, sub2, sudA, swr1, tif1, triA, tubA, tubB, tubC, uncA, uncB

GO term: ribonucleoside triphosphate phosphatase activity
Catalysis of the reaction: a ribonucleoside triphosphate + H2O = a ribonucleoside diphosphate + H+ + phosphate.
Identifier: GO:0017111
Synonyms: NTPase activity
Parent terms: is a pyrophosphatase activity
Child terms with annotated genes: GTPase activity (89); ATP hydrolysis activity (211)
